structural constituent of eye lens
Danio rerio, Gene Ontology annotations

The action of a molecule that contributes to the structural integrity of the lens of an eye.

Identifier: GO:0005212
Parent terms: is a structural molecule activity
Aspect: molecular function
Evidence codes: IBA biological aspect of ancestor; IEA electronic annotation; NAS non-traceable author statement

Genes annotated directly (5):
- bfsp1 (beaded filament structural protein 1): enables, IEA; IBA
- cryaa (crystallin, alpha A): enables, NAS PMID:11925526; IEA
- cryabb (crystallin, alpha B, b): enables, IEA
- hspb2 (heat shock protein family B (small) member 2): enables, IEA
- lim2.4 (lens intrinsic membrane protein 2.4): enables, IEA

Genes annotated directly: enables, IBA (9):
crybb1l1 crygm2d1 crygm2d21 crygm2d9 crygm2e crygn1 crygn2 crygs1 si:dkey-57a22.15
